Regulator: Myst3 (K(lysine) acetyltransferase 6A)
Species: Mus musculus
Database: RegNetwork

Targets (8):
Brd1, Brpf3, Etv6, Ing5, Kat6b, Meaf6, Runx1, Spi1
